# immune response-inhibiting cell surface receptor signaling pathway

Organism: Rattus norvegicus
Source: Gene Ontology annotations
Aspect: biological process
Evidence codes: IBA biological aspect of ancestor; ISO sequence orthology

The series of molecular signals initiated by an extracellular ligand binding to a receptor on the surface of the target cell capable of inhibiting an immune response.

Genes annotated directly (1):
- RT1-M3-1 (RT1 class Ib, locus M3, gene 1): involved in, ISO

Genes annotated directly: involved in, IBA (13):
ENSRNOG00000067708, ENSRNOG00000069029, Gp6, Kir3dl1, Lair1, Lilrb2, Lilrb3, Lilrb4, Lilrc2, LOC134485274, Ncr1, Pirb, Rdh13

Further genes annotated to more specific terms (3):
- Clec12b (C-type lectin domain family 12, member B)
- Klrc1 (killer cell lectin like receptor C1)
- Lyn (LYN proto-oncogene, Src family tyrosine kinase)

Identifier: GO:0002767
Synonyms: immune response-inhibiting cell surface receptor signalling pathway
Parent terms: is a immune response-inhibiting signal transduction; is a immune response-regulating cell surface receptor signaling pathway
Child terms with annotated genes: natural killer cell inhibitory signaling pathway (2); Fc receptor mediated inhibitory signaling pathway (2)
